# male meiosis chromosome segregation

Organism: Gallus gallus
Source: Gene Ontology annotations
Aspect: biological process
Evidence codes: IBA biological aspect of ancestor

The cell cycle process in which genetic material, in the form of chromosomes, is organized and then physically separated and apportioned to two or more sets during the meiotic cell cycle in a male.

Genes annotated directly (2):
- MEIKIN (meiotic kinetochore factor): involved in, IBA
- TEX11 (testis expressed 11): involved in, IBA

Further genes annotated to more specific terms (1):
- M1AP (meiosis 1 associated protein)

Identifier: GO:0007060
Parent terms: is a meiotic chromosome segregation; part of male meiotic nuclear division
Child terms with annotated genes: male meiosis chromosome separation (1)
